Organism: Mus musculus
Source: singleCellBase
Tissue: Adipose

Markers, PMID 30343900 (2):
- Cd3e (CD3 antigen, epsilon polypeptide)
- Nrc1

Cell type: Lymphocyte cells, Adipose
Subtypes: Lymphocytes
Papers: High-Dimensional Analysis Delineates Myeloid and Lymphoid Compartment Remodeling during Successful Immune-Checkpoint Cancer Therapy
